# FOXJ2 (forkhead box J2)

Organism: Homo sapiens
Source: ChEA3 tissue library, prostate
Content: genes co-expressed with the factor in samples of this tissue

Co-expressed genes (300):
GATAD2B, CREBBP, YLPM1, SP1, SRCAP, ATN1, ARHGAP17, RPRD2, SETD1B, MGRN1, ARID1A, EP400, BAZ2A, WNK1, POLR2A, SRRM2, ERC1, ATXN1L, ZNF592, SMARCC2, FAM222B, IKZF4, MEF2D, MAP1A, KMT2D,
KMT2A, ARHGAP20, FBRS, POM121C, SPEN, SIK2, POU6F1, PRIMA1, POGZ, ZCCHC14, MADD, SVIL, CACNA1C, MSI1, MTCL2, SAMD4B, EP300, MRTFB, SORBS1, MBD6, IGSF9B, ZNF609, LRFN5, SP2, MLXIP,
MLLT6, ARID2, ATXN2, ATF7IP, SF1, LARP4B, DOK6, RBPMS2, RLIMP1, CRTC3, SIK3, FBRSL1, CREB3L2, ATF7, SUPT6H, PARVA, ATXN2L, CRAMP1, MIDEAS, SETBP1, CLMN, LRP1, NCOA6, CTDSP2, SH2B3,
SIN3A, NFIC, PRDM11, MED13L, BCL2, ZFHX2, TNRC6A, ANKRD52, CACNA2D4, TULP3, RP11-665C16.1, TACC2, GAB2, KAT6A, PZP, BANF1P1, WASF2, KDM6B, KDM2A, NCOR2, ASH1L, CSRNP2, RP11-829H16.5, PKD1P6, SMG6,
PPP1R12B, GARIN6, HSPB6, DNM1P34, LRCH1, NUTM2D, SMCR8, GTPBP1, SPPL3, VAMP1, ETV3, CBX5, MARF1, FBN1, SETD1A, NFASC, RAI1, FOXO1, CCNK, AMBRA1, PACS1, KNOP1P2, DIP2C, PHACTR4, DUSP16,
CSRP1, BRPF3, STARD9, BEGAIN, DRC2, MNT, KRT19P2, CLEC16A, PPP1R26P1, SKI, EHBP1L1, TEP1, AC005477.1, TSSK4, DBX2, NFAT5, SNX27, BAHCC1, RP11-117N2.2, MUC2, PLET1, IRAG1, C15orf62, RNF169, RP11-295B17.6,
ZNF423, CMKLR1, GALNT16, RPS20P31, MAML2, DOCK1, MAGEL2, RP11-1060J15.3, PTGDR, PHF21A, UBAP1L, ITIH5, LRP6, CRY2, CDC42BPA, LATS2, ACACB, POM121, SRMP2, ZBTB4, AVPR1A, RP4-816N1.8, GPR135, GAPDHP61, PCSK7,
SUSD6, GGA2, RP1-261D10.1, PLEKHO2, VPS13D, GOLGA3, TYRO3P, HCFC1, PRPF8, PHC1P1, ENPP7P5, AKAP13, LTBP3, RP11-589M4.4, PHLPP2, DTX1, PHLDB1, SH3PXD2A, ZMIZ1, BRD4, HMGB3P4, FMNL3, TAF4, TPSB2, TET3,
UBALD1, PKD1, LDB3, OBSCN, MIDN, TSHZ1, HSPB8, PTPN21, SMG7, PML, NID2, KANSL1, MAP3K12, DACT1, TNS1, FBXL14, MSRB3, UBR4, RUBCNL, RESF1, MYOCD, KIAA1671, DOT1L, NR4A1, PROSER1,
ARHGEF17, PRKCB, NRIP2, NLGN4Y, ASB9P1, CDHR5, POU5F1P3, RP11-19J5.1, ETV6, AEBP2, AL023875.1, TPSG1, TERF2, TMED8, KLC1, NOTCH2, TMEM106A, AP000925.2, XYLT1, AL590762.6, ITPKB, H6PD, ANO6, RP11-697N18.2, TAGLN,
ARHGEF12, RP11-57A19.4, VSTM4, LRRC74A, DENND2B, RP11-2H8.4, ARID5B, DACH1, NHERF4, RP11-356I18.1, IL10RA, SCML2P2, MECP2, FOS, PEAK1, JPH4, RNF113B, CRISPLD2, ZNF384, PPP1R13B, SLC22A20P, DDI1, TSKU, DIP2C-AS1, RP11-1042B17.2,
RP11-266L9.6, SALL4P7, APOLD1, RP11-340C20.3, SCAF8, ATP2B4, UBE2CP1, ACCS, ZNF75BP, BACE1, RASEF, RIPOR1, EGR2, ARPC3P1, PLBD2, RBPMS, SMG1, MACF1, RIN3, RP11-436M15.1, RP11-1006G14.5, PELI2, USP7, AC017081.1, AC017081.3
